Organism: Rattus norvegicus
Source: Rat Genome Database Pathway Ontology annotations
Evidence codes: ISO sequence orthology

Genes annotated directly: ISO from SMPDB (30):
Adra1a, Atp1a1, Atp1a2, Atp1a3, Atp1a4, Atp1b1, Atp1b2, Atp1b3, Atp1b4, Cacna1a, Cacna2d2, Cacnb1, Chrna4, Chrnb2, Drd1, Fxyd2, Grin1, Grin2a, Grin3a, Htr1a, Kcnd2, Kcnip2, Oprm1, Pcsk2, Pomc,
Scn10a, Scn1b, Slc6a2, Slc6a3, Slc6a4

Pathway: levacetylmethadol pharmacodynamics pathway
The pathway of levacetylmethadol-target interaction and of the biochemical or physiological responses to drug. The drug acts as a mu-receptor agonist. Genetic variations can cause differences in the response of the organism to the drug.
Identifier: PW:0002553
Parent terms: is a levacetylmethadol drug pathway
